# potentiation

Organism: Homo sapiens
Source: Harmonizome dataset GeneRIF Biological Term Annotations
Set type: biological term
Association: gene-biological term associations from literature-supported statements describing functions of genes
Measurement: association by literature curation

Genes (136):
- ITGB1 (integrin subunit beta 1)
- TPPP (tubulin polymerization promoting protein)
- TNFSF10 (TNF superfamily member 10)
- F2 (coagulation factor II, thrombin)
- CCL11 (C-C motif chemokine ligand 11)
- FFAR1 (free fatty acid receptor 1)
- ADCY8 (adenylate cyclase 8)
- CYP2C8 (cytochrome P450 family 2 subfamily C member 8)
- IKZF1 (IKAROS family zinc finger 1)
- KDR (kinase insert domain receptor)
- TGFB1 (transforming growth factor beta 1)
- ITGA5 (integrin subunit alpha 5)
- APP (amyloid beta precursor protein)
- CACNA1E (calcium voltage-gated channel subunit alpha1 E)
- FLRT1 (fibronectin leucine rich transmembrane protein 1)
- PPARG (peroxisome proliferator activated receptor gamma)
- TNR (tenascin R)
- BID (BH3 interacting domain death agonist)
- CHUK (component of inhibitor of nuclear factor kappa B kinase complex)
- SIRT1 (sirtuin 1)
- SLC6A4 (solute carrier family 6 member 4)
- MAPT (microtubule associated protein tau)
- CREBBP (CREB binding lysine acetyltransferase)
- CASR (calcium sensing receptor)
- P2RX2 (purinergic receptor P2X 2)
- CHRNB2 (cholinergic receptor nicotinic beta 2 subunit)
- NGFR (nerve growth factor receptor)
- GRIN1 (glutamate ionotropic receptor NMDA type subunit 1)
- TRPV1 (transient receptor potential cation channel subfamily V member 1)
- CCL24 (C-C motif chemokine ligand 24)
- ITGA3 (integrin subunit alpha 3)
- CYP2J2 (cytochrome P450 family 2 subfamily J member 2)
- IL9 (interleukin 9)
- CXCR4 (C-X-C motif chemokine receptor 4)
- KLF1 (KLF transcription factor 1)
- PTH1R (parathyroid hormone 1 receptor)
- MMP9 (matrix metallopeptidase 9)
- LGALS1 (galectin 1)
- ADCY1 (adenylate cyclase 1)
- IL1B (interleukin 1 beta)
- MECP2 (methyl-CpG binding protein 2)
- CFTR (CF transmembrane conductance regulator)
- ESR1 (estrogen receptor 1)
- FAAH (fatty acid amide hydrolase)
- NTRK2 (neurotrophic receptor tyrosine kinase 2)
- ADORA2A (adenosine A2a receptor)
- NFE2L2 (NFE2 like bZIP transcription factor 2)
- TGM1 (transglutaminase 1)
- PLCG1 (phospholipase C gamma 1)
- F2RL3 (F2R like thrombin or trypsin receptor 3)
- PDGFB (platelet derived growth factor subunit B)
- HSPA1A (heat shock protein family A (Hsp70) member 1A)
- LAT (linker for activation of T cells)
- LGR4 (leucine rich repeat containing G protein-coupled receptor 4)
- CYP2D6 (cytochrome P450 family 2 subfamily D member 6 (gene/pseudogene))
- XIAP (X-linked inhibitor of apoptosis)
- SCD (stearoyl-CoA desaturase)
- NGF (nerve growth factor)
- INSR (insulin receptor)
- PLAT (plasminogen activator, tissue type)
- GABRG2 (gamma-aminobutyric acid type A receptor subunit gamma2)
- RIPK3 (receptor interacting serine/threonine kinase 3)
- CD40 (CD40 molecule)
- TXN (thioredoxin)
- NTRK1 (neurotrophic receptor tyrosine kinase 1)
- HBB (hemoglobin subunit beta)
- KCNQ2 (potassium voltage-gated channel subfamily Q member 2)
- TLR3 (toll like receptor 3)
- P2RY1 (purinergic receptor P2Y1)
- TP53 (tumor protein p53)
- ABCB11 (ATP binding cassette subfamily B member 11)
- KCNQ3 (potassium voltage-gated channel subfamily Q member 3)
- NFKB1 (nuclear factor kappa B subunit 1)
- DIO1 (iodothyronine deiodinase 1)
- ICAM1 (intercellular adhesion molecule 1)
- TRPA1 (transient receptor potential cation channel subfamily A member 1)
- IL12B (interleukin 12B)
- APBA2 (amyloid beta precursor protein binding family A member 2)
- RAP1B (RAP1B, member of RAS oncogene family)
- CXCL10 (C-X-C motif chemokine ligand 10)
- KLF9 (KLF transcription factor 9)
- NTN1 (netrin 1)
- IL13 (interleukin 13)
- TRPM8 (transient receptor potential cation channel subfamily M member 8)
- CXCR2 (C-X-C motif chemokine receptor 2)
- MTOR (mechanistic target of rapamycin kinase)
- MAP3K7 (mitogen-activated protein kinase kinase kinase 7)
- CYP2E1 (cytochrome P450 family 2 subfamily E member 1)
- GLRA1 (glycine receptor alpha 1)
- TLR8 (toll like receptor 8)
- CCL23 (C-C motif chemokine ligand 23)
- MS4A2 (membrane spanning 4-domains A2)
- GNAQ (G protein subunit alpha q)
- EID1 (EP300 interacting inhibitor of differentiation 1)
- CHRNA4 (cholinergic receptor nicotinic alpha 4 subunit)
- HBEGF (heparin binding EGF like growth factor)
- GRIK2 (glutamate ionotropic receptor kainate type subunit 2)
- IGF1 (insulin like growth factor 1)
- ITGB3BP (integrin subunit beta 3 binding protein)
- CSF2 (colony stimulating factor 2)
- CALB2 (calbindin 2)
- PTGS1 (prostaglandin-endoperoxide synthase 1)
- TNF (tumor necrosis factor)
- NR1H4 (nuclear receptor subfamily 1 group H member 4)
- BDNF (brain derived neurotrophic factor)
- CCL26 (C-C motif chemokine ligand 26)
- LGR5 (leucine rich repeat containing G protein-coupled receptor 5)
- P2RY12 (purinergic receptor P2Y12)
- GLUD1 (glutamate dehydrogenase 1)
- EPAS1 (endothelial PAS domain protein 1)
- SCN5A (sodium voltage-gated channel alpha subunit 5)
- FGFR1 (fibroblast growth factor receptor 1)
- GCG (glucagon)
- LYN (LYN proto-oncogene, Src family tyrosine kinase)
- GABRA3 (gamma-aminobutyric acid type A receptor subunit alpha3)
- F2R (coagulation factor II thrombin receptor)
- PDGFRB (platelet derived growth factor receptor beta)
- CXCL8 (C-X-C motif chemokine ligand 8)
- TRAF6 (TNF receptor associated factor 6)
- DDIT4 (DNA damage inducible transcript 4)
- FKBP4 (FKBP prolyl isomerase 4)
- FN1 (fibronectin 1)
- PTGS2 (prostaglandin-endoperoxide synthase 2)
- TXNIP (thioredoxin interacting protein)
- CYP1A1 (cytochrome P450 family 1 subfamily A member 1)
- RTN4R (reticulon 4 receptor)
- DBI (diazepam binding inhibitor, acyl-CoA binding protein)
- PTHLH (parathyroid hormone like hormone)
- RICTOR (RPTOR independent companion of MTOR complex 2)
- CD151 (CD151 molecule (Raph blood group))
- PSEN1 (presenilin 1)
- GABARAP (GABA type A receptor-associated protein)
- PLSCR1 (phospholipid scramblase 1)
- GLRA2 (glycine receptor alpha 2)
- STAT1 (signal transducer and activator of transcription 1)
- NRG1 (neuregulin 1)
